Organism: Homo sapiens
Source: Harmonizome dataset HMDB Metabolites of Enzymes
Set type: metabolite
Association: protein-metabolite associations by manual literature curation
Measurement: association by literature curation

Genes (34):
APOA1 APOA4 APOA5 APOB APOC3 APOE CD36 CEL CES1 CETP CPT1A CPT1B CPT2 DGAT1 DGAT2 LIPA LIPC LIPE LIPF LIPG LPL MGLL MOGAT1 MOGAT2 MOGAT3
MTTP P4HB PLB1 PNLIP PNLIPRP1 PNLIPRP2 PNPLA3 PNPLA4 SLC27A1

Gene list: TG(20:2n6/22:6(4Z,7Z,10Z,13Z,16Z,19Z)/22:5(4Z,7Z,10Z,13Z,16Z))
Link: http://www.hmdb.ca/metabolites/HMDB53633
